microRNA: hsa-miR-4728-3p
Species: Homo sapiens
Database: DIANA-TarBase v9

Targets supported by HITS-CLIP (22):
- AP3D1 (adaptor related protein complex 3 subunit delta 1)
- NAA16 (N-alpha-acetyltransferase 16, NatA auxiliary subunit)
- NRDC (nardilysin convertase)
- RANBP2 (RAN binding protein 2)
- IP6K1 (inositol hexakisphosphate kinase 1)
- THY1 (Thy-1 cell surface antigen)
- RCC2 (regulator of chromosome condensation 2)
- COG4 (component of oligomeric golgi complex 4)
- CSNK2A3 (casein kinase 2 alpha 3)
- TNPO3 (transportin 3)
- PALM2AKAP2 (PALM2 and AKAP2 fusion)
- PCM1 (pericentriolar material 1)
- ST8SIA3 (ST8 alpha-N-acetyl-neuraminide alpha-2,8-sialyltransferase 3)
- STK35 (serine/threonine kinase 35)
- LARP1B (La ribonucleoprotein 1B)
- SH3BGRL2 (SH3 domain binding glutamate rich protein like 2)
- SEC24C (SEC24 homolog C, COPII component)
- XPOT (exportin for tRNA)
- POLR2B (RNA polymerase II subunit B)
- NCAM2 (neural cell adhesion molecule 2)
- ATP1A1 (ATPase Na+/K+ transporting subunit alpha 1)
- CAMK2G (calcium/calmodulin dependent protein kinase II gamma)

Targets supported by HITS-CLIP, PAR-CLIP (1):
NCOA2

Targets supported by PAR-CLIP (224):
IL36RN, SEPTIN2, FOSL2, TUBA1C, SRRM2, FSTL1, MED13, YARS1, SETD1A, STC2, DNASE2, PUM1, RAPGEF1, PRRC2A, MYL12B, RNGTT, DYNC1H1, SCAMP2, USF3, SLC25A39, SLC35B2, LRRC8B, BLTP2, UBAP2L, TJP1,
COL6A1, PRPF19, ENTREP3, PRRC2B, B4GALT1, UBQLN1, TXNDC5, NUP210, RAB6A, CCDC6, TNFAIP3, MAP2K7, PEX13, LMBR1, PCNX3, NFIC, WNK1, TMEM9, FBXO28, CNIH4, CDK6, CLPTM1, IL1B, ADK, SLU7,
NDC1, HMGXB4, HK1, COX7C, NCKIPSD, HDLBP, NBEAL2, MED13L, MRPL48, MAP2K4, SIPA1L1, EXD2, HEPHL1, SET, SCRIB, TNPO2, EXT2, FLNB, DAZAP1, SLC24A4, MTRF1L, FOXM1, MTCL2, JPT2, RIPOR1,
ECH1, PCNA, HSPA9, TCTN2, XPO4, ZNF319, H4C5, NCAPD2, ATP6V1B2, ITPR3, PRDX4, CD2AP, PLEC, DICER1, KRT18, MYC, CSDE1, CMIP, CCT7, PIEZO1, LRRC8D, SLC36A1, DVL2, MCFD2, STT3A,
HMGA2, RBM25, TOP1, SUN2, THRAP3, SMG7, VPS4A, CPEB4, FKBP9, KANSL1, MAN2A2, ADAR, ZBED6, MOGS, CD44, MOB1A, NSD2, SETD5, SPATA2, ZSWIM4, SMC4, TADA3, MAPKAPK3, NONO, FHIP2B,
SCD, ZNF496, TRIM47, MYO9B, SLC38A1, MYL6, SRCAP, TAB2, BCL7B, DAG1, ASNS, POLR3A, PCGF1, GNAI2, EPAS1, DCAF7, GXYLT1, SETX, SPAG9, NACC1, LDHB, SRPX, XRCC5, LYAR, CAD,
APEX2, ARPP19, APP, AP2M1, ARPC4, ARID1A, LONP1, SLC6A9, AL590132.1, HIPK2, TUBA1B, MYO1B, RPLP2, MT-ND5, FNTA, NUMA1, ITGA3, SRRM1, RPL30, USP5, H2BC7, PXDN, XPC, QKI, ARHGEF12,
FOXA1, PABPC1, NET1, GTF2I, TONSL, CDCP1, ZFHX3, FYCO1, ANAPC1, TMEM184B, GATAD2B, ERGIC2, SMARCA4, CEL, DCAF4, PKP4, AXL, CDC42BPB, SUPT20H, NCKAP1, GPATCH8, TBC1D20, KDM2A, ASAP1, TMEM62,
LCN2, AGO2, HUWE1, KMT2A, TBC1D8, FN1, SLCO4A1, SLC35H1, HIPK1, CDK17, GOLGA4, B4GALT5, CLDN12, TMEM18, SLC4A7, MPRIP, NDUFA1, TLE3, CRTC2, MCM2, ZNF621, ANXA7, HM13, GSE1
